# protein hexamerization

Organism: Homo sapiens
Source: Harmonizome dataset GO Biological Process Annotations 2023
Set type: biological process
Association: gene-biological process associations from curated gene annotations
Measurement: association by literature curation

The formation of a protein hexamer, a macromolecular structure consisting of six noncovalently associated identical or nonidentical subunits. (Gene Ontology, GO_0034214)

Genes (9):
- LETM1 (leucine zipper and EF-hand containing transmembrane protein 1)
- LRRC8A (leucine rich repeat containing 8 VRAC subunit A)
- LRRC8C (leucine rich repeat containing 8 VRAC subunit C)
- LRRC8D (leucine rich repeat containing 8 VRAC subunit D)
- MAT2A (methionine adenosyltransferase 2A)
- SPAST (spastin)
- TWNK (twinkle mtDNA helicase)
- UGDH (UDP-glucose 6-dehydrogenase)
- YME1L1 (YME1 like 1 ATPase)

Link: http://amigo.geneontology.org/amigo/term/GO_0034214
